congenital muscular dystrophy-dystroglycanopathy type A2
Homo sapiens, Alliance of Genome Resources disease annotations

A congenital muscular dystrophy-dystroglycanopathy type A that has material basis in homozygous or compound heterozygous mutation in POMT2 on 14q24.3.

Identifier: DOID:0111240
Synonyms: congenital muscular dystrophy-dystroglycanopathy with brain and eye anomalies, type A2; MDDGA2; muscular dystrophy-dystroglycanopathy (congenital with brain and eye anomalies), type A, 2; Walker-Warburg syndrome or muscle-eye-brain disease, POMT2-related
Parent terms: is a congenital muscular dystrophy-dystroglycanopathy type A
Evidence codes: IAGP association of genotype and phenotype

Associated genes (1):
- POMT2 (protein O-mannosyltransferase 2): implicated, IAGP
